Set: Carpal tunnel syndrome G6 CARPTU
Species: Homo sapiens
Database: Enrichr library UK Biobank GWAS v1
Set type: genes mapped to variants associated with a trait
Resource: https://www.ukbiobank.ac.uk/tag/gwas/

Genes (10):
ADAMTS10, ADAMTS17, AOC1, AQP6, GRIK2, LNPK, PNPT1, R3HCC1L, SMAD6, TSBP1
